GO term: oligosaccharide catabolic process
Species: Xenopus tropicalis
Database: Gene Ontology annotations
Description: The chemical reactions and pathways resulting in the breakdown of oligosaccharides, molecules with between two and (about) 20 monosaccharide residues connected by glycosidic linkages.
Identifier: GO:0009313
Synonyms: oligosaccharide breakdown; oligosaccharide catabolism; oligosaccharide degradation
Parent terms: is a oligosaccharide metabolic process; is a carbohydrate catabolic process
Child terms with annotated genes: disaccharide catabolic process (3)
Aspect: biological process
Evidence codes: IBA biological aspect of ancestor

Genes annotated directly: involved in, IBA (8):
ctbs, LOC100494478, man2c1, neu1, neu3, neu3.2, neu3.3, neu4

Further genes annotated to more specific terms (3):
lct, lct.2, treh
